# Tcf19 (transcription factor 19)

Organism: Mus musculus
Source: TFLink, small- and large-scale evidence

Targets (1):
Ccne1
